Organism: Schizosaccharomyces pombe
Source: Gene Ontology annotations
Aspect: biological process
Evidence codes: ISO sequence orthology

Genes annotated directly (1):
- dis3 (3'-5' exoribonuclease subunit Dis3): involved in, ISO

GO term: exonucleolytic trimming to generate mature 5'-end of 5.8S rRNA from tricistronic rRNA transcript (SSU-rRNA, 5.8S rRNA, LSU-rRNA)
Exonucleolytic digestion of a pre-rRNA molecule to generate the mature 5'-end of a 5.8S rRNA molecule derived from an originally tricistronic pre-rRNA transcript that contained the Small Subunit (SSU) rRNA, the 5.8S rRNA, and the Large Subunit (LSU) rRNA in that order from 5' to 3' along the primary transcript.
Identifier: GO:0000465
Parent terms: is a rRNA 5'-end processing; part of maturation of 5.8S rRNA from tricistronic rRNA transcript (SSU-rRNA, 5.8S rRNA, LSU-rRNA)
